Organism: Homo sapiens
Source: KEA3, BioGRID 2021 library
Content: binding partners from BioGRID

Interacting proteins (5):
POLR2M, CANX, ANLN, MCM2, USP7

Kinase: MYO3A (myosin IIIA)
